# GO0004176 atp dependent peptidase activity

Organism: Mus musculus
Source: miEAA, miRWalk GO mature

microRNAs (5):
mmu-miR-26a-5p, mmu-miR-15a-5p, mmu-miR-190a-5p, mmu-miR-362-5p, mmu-miR-223-3p
